Organism: Homo sapiens
Source: KEA3, HIPPIE library
Content: binding partners from HIPPIE

Interacting proteins (7):
COX4I1, STAM, HNRNPL, PPP1R21, IL6R, PCDHB15, APP

Kinase: TBCK (TBC1 domain containing kinase)
